# Pulmonary Histiocytosis X

Organism: Homo sapiens
Source: DisGeNET, all sources
Class: Disease or Syndrome

Score below 0.1, mostly text-mined (9):
BRAF ALK CD1A CSF2 EGFR FN1 NRAS MAP2K7 SPP1

UMLS: C1455705
